# Gonadal Dysgenesis, Mixed

Organism: Homo sapiens
Source: DisGeNET, all sources
Class: Disease or Syndrome

Score 0.3 or more (1):
- SRY (sex determining region Y)

Score below 0.1, mostly text-mined (10):
- APOD (apolipoprotein D)
- AR (androgen receptor)
- GH1 (growth hormone 1)
- PGD (phosphogluconate dehydrogenase)
- TSPY1 (testis specific protein Y-linked 1)
- ZFY (zinc finger protein Y-linked)
- DDX3Y (DEAD-box helicase 3 Y-linked)
- PHGDH (phosphoglycerate dehydrogenase)
- TSPY3 (testis specific protein Y-linked 3)
- TSPY10 (testis specific protein Y-linked 10)

UMLS: C0018055
